Gene set: Mastitis
Species: Homo sapiens
Database: Enrichr library Jensen DISEASES
Set type: genes associated with a disease
Resource: http://diseases.jensenlab.org/

Genes (46):
NKRF, IL6, NPFFR2, RNY4, CSN2, PPP3CA, SUMF2, TNF, OR6C3, HP, SELENOO, TXNDC12, KMT5C, RASA4, OXT, MPO, TST, GH1, NAPB, DENND2B, CACNA2D1, SHC2, MSRB2, DEFB112, ANKRD60,
TLR4, SETBP1, ARHGAP39, IL1B, LBP, SELENON, EPHX2, SELL, OGA, SH2D1A, FUT2, PGLYRP1, ZNF613, CXCR1, CXCL8, MARCHF8, CXCL6, TLR2, TMEM154, ALB, IL10
